Organism: Bos taurus
Source: Gene Ontology annotations
Aspect: cellular component
Evidence codes: IBA biological aspect of ancestor; IEA electronic annotation; ISS sequence or structural similarity

Genes annotated directly (1):
- BCL3 (BCL3 transcription coactivator): part of, ISS; IBA; IEA

GO term: Bcl3-Bcl10 complex
A protein complex containing Bcl3 and Bcl10, which forms when Akt1 is activated by TNF-alpha to phosphorylate Bcl10; the Bcl3-Bcl10 complex is translocated to the nucleus.
Identifier: GO:0032996
Parent terms: is a intracellular protein-containing complex
